# autosomal dominant nonsyndromic deafness 87

Organism: Caenorhabditis elegans
Source: Alliance of Genome Resources disease annotations
Evidence codes: IEA electronic annotation

An autosomal dominant nonsyndromic deafness characterized by prelingual profound sensorineural hearing loss with inner ear anomalies, including cochlear maldevelopment, absence of the osseous spiral lamina, and/or an enlarged vestibular aqueduct that has material basis in heterozygous mutation in the PI4KB gene on chromosome 1q21.

Associated genes (1):
- pifk-1B (Phosphatidylinositol 4-kinase beta): implicated via orthology, IEA based on PI4KB (Hsa)

Identifier: DOID:0070606
Synonyms: Deafness, autosomal dominant 87; DFNA87; PI4KB-RELATED CONDITION
Parent terms: is a autosomal dominant nonsyndromic deafness
